Organism: Xenopus tropicalis
Source: Alliance of Genome Resources disease annotations
Evidence codes: IEA electronic annotation

Associated genes (4):
- serpinf1 (serpin peptidase inhibitor, clade F (alpha-2 antiplasmin, pigment epithelium derived factor), member 1): implicated via orthology, IEA based on SERPINF1 (Hsa)
- bud31 (BUD31 homolog): marker via orthology, IEA based on Bud31 (Rno)
- mhc2-dab (major histocompatibility complex, class II, DA beta): implicated via orthology, IEA based on HLA-DRB1 (Hsa)
- krt18 (keratin 18, type I, gene 1): marker via orthology, IEA based on KRT18 (Hsa)

Further genes annotated to more specific terms (6):
- stat6 (signal transducer and activator of transcription 6)
- ihh (indian hedgehog)
- ctla4 (cytotoxic T-lymphocyte associated protein 4)
- pdcd1 (programmed cell death 1)
- cd86 (T-lymphocyte activation antigen CD86)
- mhc2-daa (major histocompatibility complex, class II, DA alpha)

Disease: schistosomiasis
A parasitic helminthiasis infectious disease that involves infection of the intestine, urinary tract, skin, liver and spleen caused by multiple species of the trematode fluke of the genus Schistosoma. The symptoms include fever, chills, nausea, abdominal pain, diarrhea, malaise, myalgia, liver and spleen enlargement, rash and hematuria.
Identifier: DOID:1395
Synonyms: bilharziases; Bilharziasis; Katayama Fever; schistosomiases
Parent terms: is a fasciolopsiasis
Child terms with annotated genes: intestinal schistosomiasis (4); urinary schistosomiasis (2)
